# EMX2OS (EMX2 opposite strand/antisense RNA)

Organism: Homo sapiens
Source: LncTarD

Positively regulated targets (2):
- AKT3 (AKT serine/threonine kinase 3): Ovarian cancer, ceRNA(miR-654-3p), cell growth(+);cell proliferation(+);cell invasion(+); PMID 32273754
- TCF12 (transcription factor 12): Prostate cancer, cell proliferation(-);cell invasion(-);cell migration(-); PMID 32801740
